Gene set: Diseases of the oral soft tissues, excluding lesions specific for gingiva and tongue
Species: Homo sapiens
Database: Enrichr library PheWeb 2019
Set type: genes mapped to variants associated with a trait
Resource: http://pheweb.sph.umich.edu/

Genes (21):
- SLC4A7 (solute carrier family 4 member 7)
- RPS6KA2 (ribosomal protein S6 kinase A2)
- CRIM1 (cysteine rich transmembrane BMP regulator 1)
- CXorf66 (chromosome X open reading frame 66)
- ITPR1 (inositol 1,4,5-trisphosphate receptor type 1)
- FRMD1 (FERM domain containing 1)
- GLRA2 (glycine receptor alpha 2)
- MGMT (O-6-methylguanine-DNA methyltransferase)
- EIPR1 (EARP complex and GARP complex interacting protein 1)
- EPCIP-AS1 (EPCIP antisense RNA 1)
- HSDL1 (hydroxysteroid dehydrogenase like 1)
- NEK10 (NIMA related kinase 10)
- EPHA4 (EPH receptor A4)
- MBTPS1 (membrane bound transcription factor peptidase, site 1)
- DNAAF1 (dynein axonemal assembly factor 1)
- THRB (thyroid hormone receptor beta)
- CC2D2A (coiled-coil and C2 domain containing 2A)
- FRAS1 (Fraser extracellular matrix complex subunit 1)
- AC107021.1
- CHST15 (carbohydrate sulfotransferase 15)
- BUD13 (BUD13 spliceosome associated protein)
